Organism: Pseudomonas aeruginosa PAO1
Source: Gene Ontology annotations
Aspect: biological process
Evidence codes: IDA direct assay; IEA electronic annotation

Genes annotated directly (2):
- PA0266 (5-aminovalerate aminotransferase DavT): involved in, IDA PMID:17388807; IEA
- davD: involved in, IDA PMID:17388807

GO term: L-lysine catabolic process
The chemical reactions and pathways resulting in the breakdown of L-lysine.
Identifier: GO:0019477
Synonyms: L-lysine breakdown; L-lysine catabolism; L-lysine degradation
Parent terms: is a amino acid catabolic process; is a proteinogenic amino acid catabolic process
